Organism: Homo sapiens
Source: ChEA3 tissue library, cervix
Content: genes co-expressed with the factor in samples of this tissue

Co-expressed genes (300):
TGFA, DCBLD2, LAMA3, SORCS3, ZNF732, HMGA2, GABRA5, NETO1, QRFPR, KCNQ5, RSPO4, FGF5, ARB2BP, EFNB2, FLRT3, AJAP1, INPP4B, OR2W3, STEAP1B, PTBP3, ADGRF4, ZBED2, ZNF878, BNC1, PTHLH,
RAB38, FBXL21P, SH2D5, IGKV1OR-2, CTCFL, RP11-402P6.12, COL22A1, MRGPRX3, LHX1, BCRP4, GPAT2, ELAVL2, ITGA6, RPS26P4, KDF1, SERPINB2, F3, LRRC8C, EMB, RIPPLY2, GJB2, FST, C1orf116, LAMC2, HMGA1P1,
RPL7AP28, PSPC1P2, DUX4L34, PHYHIPL, MATN3, THBS1, SERPINB5, CDH3, BNIP3P17, ESX1, TBX18, FAM3C2P, MYO1B, STK24P1, GPR180, CTSV, PPP1R14C, PSMC1P9, CTC-454I21.3, ACTG1P11, ACTG1P2, RP11-83M16.3, RP11-1070B7.2, CDC50B, RPSAP52,
BEX1, OVOL2, STEAP1, MYH16, OSTF1P1, AC008522.1, S100A14, EVA1A, RBM46, ASIC2, GALNT3, AC087762.1, LHX6, NKX1-2, RGS20, POU4F1, ARL4C, ALDH1A3, PPIAP9, PRR18, CTSC, GYG1P3, CGB8, PRNP, HSPE1P3,
BEX2, GYG1P1, KHSRPP1, KRT19P1, LL0XNC01-221F2.2, FGFBP1, FLRT2, PLPPR5, SLITRK6, CDHR1, NRCAM, HNRNPA1P8, WIF1, AC079776.4, APCDD1L, FERMT1, FDX1P1, MRPL30P1, HTR1B, EMP1, MOB3B, CYGB, CST6, PNLIPRP3, BMAL2,
TRNP1, ANKRD20A10P, BMS1P13, MBOAT2, TMEM125, CDS1, ALCAM, B3GNT5, INSYN2B, CPNE4, SERPINB7, ARHGAP29, NAA50, RP11-478C6.6, RP11-420K14.3, HTR7, TFPI2, COL17A1, XDH, HNRNPA1P33, VSTM2L, PCNPP3, ANXA2, VEGFC, PCDHAC1,
GSTP1, EEF1A1P1, RMI1, HAS2, GINS1, PLEKHA3P1, PTPRZ1, PDCL3P3, BMS1P15, S100A2, C14orf39, SDR42E1, NET1, ARMC10P1, AC097711.1, P2RY2, ZNF518B, RP11-478C6.5, CYCSP39, MMP1, ETS1, PTPN1, LPAR3, FHOD3, SLFN13,
NEFHP1, TP63, ARRDC4, CAMK2N1, DCK, YWHAZ, PAK2, AC005336.4, GPR87, WNT9A, ARF6, GS1-44D20.1, AD000091.3, CDC42, ISM2, GS1-184P14.2, RPL36AP15, SPCS3, CYP24A1, STK24, C18orf54, FAM3C, XIRP2, UAP1, RP11-1378G18.1,
HNRNPA1P26, EPCAM, ITGB6, CLDN7, TMA16P1, ACTBL2, MTSS1, NIPAL1, SOX9, GPR19, MAP3K9, KRT6A, ZNF542P, BNIP3P4, HSD17B3, RP11-295P22.2, BLCAP, MAJIN, SUPT16HP1, VAPB, GOLT1A, TNFRSF6B, TSPAN1, HMGN2P31, PAQR9,
RP11-665C16.9, AFAP1L2, ITCH, LAMB3, CGB7, EEF1A1P27, RP11-196I18.3, FOXD1, EPHB2, SSR3, OCIAD2, NAA20, CDH1, AC007919.18, LNX2, IRF6, SLC2A9, ARL6, NPBWR1, CLDN1, ELOVL4, CAP1, ANXA2P1, STK39, TUBAL3,
ZNF560, GNPNAT1, RP11-163O19.8, CNN2P4, DSG2, PLXNA2, ARSI, ANXA8, MAGEE1, CCND1, JAG1, RP11-1365D11.1, CXorf49, CXorf49B, UBE2K, TPT1P6, RP11-82H13.2, HCG4, KRTAP2-3, CNTN1, PALM2AKAP2, CYP26C1, PPIAL4C, GJB3, AC008268.2,
YWHAB, CD2AP, CNTNAP3P2, GCK, CAV2, PCDHA11, NHLRC1, EDARADD, TMCC3, RAP1GDS1, CXCL1, MDFI, RPL41P2, IGF2BP2, RBM11, BTBD7, CAV1, ELK3, RP11-85G20.2, ARHGEF35, CNN2P1, ALOXE3, HNRNPA1P63, FKBP1A, GALNT14

Transcription factor: NKX2-4 (NK2 homeobox 4)
